Organism: Homo sapiens
Source: Orphanet rare diseases and associated genes

Associated genes (1):
- HSPD1 (heat shock protein family D (Hsp60) member 1): disease-causing germline mutation(s), PMID:1189812

Disease: Autosomal dominant spastic paraplegia type 13
A rare, pure or complex form of hereditary spastic paraplegia characterized by progressive spastic paraplegia with pyramidal signs in the upper and lower limbs, and decreased vibration sense.
Identifier: ORPHA:100994
Parent terms: is a Pure or complex autosomal dominant spastic paraplegia
